negative regulation of ion transmembrane transport
Homo sapiens, Harmonizome dataset GO Biological Process Annotations

Any process that stops, prevents, or reduces the frequency, rate or extent of the directed movement of ions from one side of a membrane to the other. (Gene Ontology, GO_0034766)

Link: http://amigo.geneontology.org/amigo/term/GO:0034766
Set type: biological process
Association: gene-biological process associations from curated gene annotations
Measurement: association by literature curation

Genes (52):
PKD2, FKBP1A, FKBP1B, MMP9, GNB5, ADRA2A, SLC30A1, FGF12, STK39, IRS2, COMMD1, RNF207, ATP1A2, DRD4, ANO9, CAMK2D, CRBN, CAV1, OXSR1, CASQ2, KCNE5, ACTN2, AKT2, PIK3C2A, SPINK1,
GSTO1, SRI, AKT1, EPO, CAV3, CLIC2, SEMG1, NHERF1, DRD3, CAB39, KEL, TRIM27, GSTM2, PRKCE, TRDN, CRHR1, KCNRG, KCNH2, NEDD4L, SLN, THBS1, CABP1, PLN, DRD2, ANK3,
TCAF2, TLR9
